Organism: Homo sapiens
Source: Enrichr library PFOCR Pathways 2023
Set type: genes read from a pathway figure of a published paper
Resource: https://pfocr.wikipathways.org/

Genes (9):
APBA1 DLG3 LIN7C CTNNB1 PALS2 CASK HTR2C DLG4 PALS1

Gene list: PMC4069674 F1
Study: PMC4069674
